StemCells_Secco09_28genes
Homo sapiens, GeneSigDB

Table 4. Top 30 over-expressed protein-coding genes in MSC from UC

Tissue: Mesenchymal Stem Cells
Study organism: Human
Platform: Custom Oligo Array
Source paper: PMID 20058202, Table41

Genes (28):
ABTB3 ADARB1 ANXA8L1 BCHE DPP4 FLT1 FRMD4A IQGAP2 LDLRAD4 LIMCH1 LINGO2 NOX4 NRP2 PARM1 PID1 PLAAT1 PLEKHA7 RASGRF2 RIMS2 SLITRK4 SORBS1 SORL1 ST6GALNAC3 SYNPO2 TFPI2
TPD52 TSPAN15 WNT4
